# paranodal junction maintenance

Organism: Mus musculus
Source: Gene Ontology annotations
Aspect: biological process
Evidence codes: IMP mutant phenotype

The maintenance of a paranodal junction, a highly specialized cell-cell junction found in vertebrates, which forms between a neuron and a glial cell, and has structural similarity to Drosophila septate junctions. A paranodal junction flanks the node of Ranvier in myelinated nerve, electrically isolates the myelinated from unmyelinated nerve segments, and physically separates the voltage-gated sodium channels at the node from the cluster of potassium channels underneath the myelin sheath.

Genes annotated directly (3):
- Cntnap1 (contactin associated protein-like 1): involved in, IMP PMID:16687515
- Epb41l3 (erythrocyte membrane protein band 4.1 like 3): involved in, IMP (occurs in central nervous system) PMID:21632923; IMP (occurs in peripheral nervous system) PMID:21632923
- Whrn (whirlin): involved in, IMP PMID:24011083

Identifier: GO:1990227
Synonyms: axoglial septate junction maintenance; paranodal axoglial junction maintenance; paranodal septate maintenance
Parent terms: is a cell-cell junction maintenance
